# fkbpl

Organism: Homo sapiens
Source: Harmonizome dataset GeneRIF Biological Term Annotations
Set type: biological term
Association: gene-biological term associations from literature-supported statements describing functions of genes
Measurement: association by literature curation

FK506 binding protein like. The protein encoded by this gene has similarity to the immunophilin protein family, which play a role in immunoregulation and basic cellular processes involving protein folding and trafficking. The encoded protein is thought to have a potential role in the induced radioresistance. Also it appears to have some involvement in the control of the cell cycle. [provided by RefSeq, Jul 2008] (NCBI Entrez Gene Database, 63943)

Genes (5):
CD44 FKBPL NOTCH4 RBCK1 TNXB
